altered histone H3-K9 methyltransferase substrate specificity
Schizosaccharomyces pombe, PomBase single-locus phenotype annotations

A molecular function phenotype in which the substrate specificity of a gene product that executes histone H3-K9 specific methyltransferase activity is altered. For example, preference for modified (e.g. ubiquitinated) H3 molecules may be enhanced or diminished.

Identifier: FYPO:0007076
Synonyms: altered histone methyltransferase activity (H3-K9 specific) substrate specificity
Parent terms: is a altered substrate specificity; is a abnormal histone acetyltransferase activity

Genes whose perturbation gives this phenotype (1):
- clr4 (histone lysine H3-K9 methyltransferase (Suv39) Clr4): clr4-delta2 (partial_amino_acid_deletion, Not assayed or wild type, Enzyme assay data) PMID:31468675; clr4-delta1 (partial_amino_acid_deletion, Not assayed or wild type, Enzyme assay data) PMID:31468675; clr4-delta3 (partial_amino_acid_deletion, Not assayed or wild type, Enzyme assay data) PMID:31468675
